Organism: Homo sapiens
Source: miEAA, NPInter mature

microRNAs (1):
- hsa-miR-155-3p

microRNA set: C12orf39
